Breathing dysregulation
Homo sapiens, DisGeNET, all sources

UMLS: C3808046
Class: Finding

Score 0.1 to 0.3 (12):
- ASCL1 (achaete-scute family bHLH transcription factor 1)
- CACNA1C (calcium voltage-gated channel subunit alpha1 C)
- CHRND (cholinergic receptor nicotinic delta subunit)
- MECP2 (methyl-CpG binding protein 2)
- NDUFS6 (NADH:ubiquinone oxidoreductase subunit S6)
- RET (ret proto-oncogene)
- PHOX2B (paired like homeobox 2B)
- KYNU (kynureninase)
- SEPSECS (Sep (O-phosphoserine) tRNA:Sec (selenocysteine) tRNA synthase)
- TMEM67 (transmembrane protein 67)
- NACC1 (nucleus accumbens associated 1)
- GLDN (gliomedin)
